Gene set: thioester metabolic process
Species: Homo sapiens
Database: Harmonizome dataset GO Biological Process Annotations 2025
Description: The chemical reactions and pathways involving a thioester, a compound of general formula RC(=O)SR' in which the linking oxygen in an ester is replaced by a sulfur atom. They are the product of esterification between a carboxylic acid and a thiol. (Gene Ontology, GO_0035383)
Link: http://amigo.geneontology.org/amigo/term/GO:0035383
Set type: biological process
Association: gene-biological process associations from curated gene annotations
Measurement: association by literature curation

Genes (23):
ACOT1, ACOT11, ACOT12, ACOT2, ACOT4, ACOT6, ACOT7, ACOT8, ACOT9, ACSF2, ACSL6, ACSM1, ACSM2A, ACSM2B, ACSM3, ACSM4, ACSM5, ACSM6, BAAT, GLYAT, GPAT4, MLYCD, OXSM
